Organism: Mus musculus
Source: miEAA, NPInter mature

microRNAs (10):
mmu-miR-149-5p, mmu-miR-291a-3p, mmu-miR-295-3p, mmu-miR-302d-3p, mmu-miR-3064-5p, mmu-miR-3085-3p, mmu-miR-31-5p, mmu-miR-335-5p, mmu-miR-3473a, mmu-miR-882

microRNA set: NONMMUG006625
